Orofaciodigital syndrome type 14
Homo sapiens, Orphanet rare diseases and associated genes

A rare developmental disorder of the ciliopathy group characterized by oral, facial and digital malformations associated with microcephaly and cerebral malformations such as corpus callosum agenesis and vermis hypoplasia with molar tooth sign. Oral manifestations include gingival frenulae, lingual hamartomas, cleft/lobulated tongue and a cleft palate. Facial features can include telecanthus and an upslanting palpebral fissures. Digital malformations encompass hands postaxial polydactyly and duplication of the hallux.

Identifier: ORPHA:434179
Parent terms: is a Syndrome with microcephaly as a major feature; is a Orofaciodigital syndrome; is a Multiple congenital anomalies/dysmorphic syndrome-intellectual disability; is a Genetic multiple congenital anomalies/dysmorphic syndrome-intellectual disability

Associated genes (1):
- C2CD3 (C2 domain containing 3 centriole elongation regulator): disease-causing germline mutation(s), PMID:24997988
